Organism: Danio rerio
Source: Gene Ontology annotations
Aspect: molecular function
Evidence codes: IEA electronic annotation

Genes annotated directly (1):
- trmt61b: enables, IEA

Further genes annotated to more specific terms (2):
trmo, trmt10c

GO term: tRNA (adenine) methyltransferase activity
Catalysis of the reaction: S-adenosyl-L-methionine + tRNA = S-adenosyl-L-homocysteine + tRNA containing methyladenine.
Identifier: GO:0016426
Parent terms: is a tRNA methyltransferase activity; is a S-adenosylmethionine-dependent methyltransferase activity
Child terms with annotated genes: tRNA (L-threonylcarbamoyladenosine(37)-C2) methyltransferase activity (1); tRNA (adenine(9)-N1)-methyltransferase activity (1); tRNA (adenine(58)-N1)-methyltransferase activity (1)
